# non-Hodgkin lymphoma

Organism: Saccharomyces cerevisiae S288C
Source: Alliance of Genome Resources disease annotations
Evidence codes: IEA electronic annotation; IMP mutant phenotype; ISS sequence or structural similarity

A lymphoma that is characterized as any kind of lymphoma except Hodgkin's lymphoma.

Associated genes (4):
- MEC1 (protein kinase MEC1): implicated, IMP PMID:33742106; ISS based on ATM (Hsa) PMID:33742106
- MRL1 (Mrl1p): marker via orthology, IEA based on IGF2R (Hsa)
- RAD54 (DNA-dependent ATPase RAD54): implicated via orthology, IEA based on RAD54L (Hsa)
- RDH54 (DNA-dependent ATPase RDH54): implicated via orthology, IEA based on RAD54B (Hsa)

Further genes annotated to more specific terms (50):
- ADP1 (putative ATP-dependent permease ADP1)
- BAS1 (Bas1p)
- BDF1 (chromatin-binding protein BDF1)
- BDF2 (Bdf2p)
- BIG1 (Big1p)
- CBF5 (pseudouridine synthase CBF5)
- CDC21 (thymidylate synthase)
- CTS2 (putative chitinase)
- DIS3 (exosome catalytic subunit DIS3)
- DNL4 (DNA ligase (ATP) DNL4)
- DOT1 (histone methyltransferase DOT1)
- EMI2 (putative glucokinase)
- EST2 (telomerase reverse transcriptase)
- FRE7 (putative ferric-chelate reductase)
- GCY1 (glycerol 2-dehydrogenase (NADP(+)) GCY1)
- GLK1 (glucokinase)
- GRE3 (trifunctional aldehyde reductase/xylose reductase/glucose 1-dehydrogenase (NADP(+)))
- GTR2 (Gtr2p)
- GTT2 (glutathione transferase GTT2)
- HXK1 (hexokinase 1)
- HXK2 (hexokinase 2)
- JHD1
- MET12 (methylenetetrahydrofolate reductase (NAD(P)H) MET12)
- MET13 (methylenetetrahydrofolate reductase (NAD(P)H) MET13)
- MHT1 (S-adenosylmethionine-homocysteine S-methyltransferase MHT1)
- MSN5 (karyopherin MSN5)
- NGK1 (hexokinase)
- NUP100 (FG-nucleoporin NUP100)
- NUP116 (FG-nucleoporin NUP116)
- NUP145 (nucleocytoplasmic transporter NUP145)
- NUP2 (nucleoporin NUP2)
- RAD10 (DNA repair protein RAD10)
- RAD3 (TFIIH/NER complex ATP-dependent 5'-3' DNA helicase subunit RAD3)
- RAD57 (putative DNA-dependent ATPase RAD57)
- RPL10 (60S ribosomal protein uL16 RPL10)
- RPL11A (60S ribosomal protein uL5 RPL11A)
- RPL11B (60S ribosomal protein uL5 RPL11B)
- RPL5 (60S ribosomal protein uL18 RPL5)
- RRP4 (exosome non-catalytic core subunit RRP4)
- SET2 (histone methyltransferase SET2)
- SOD2 (superoxide dismutase SOD2)
- STE6 (ATP-binding cassette a-factor transporter STE6)
- TRE2 (putative zinc metalloprotease)
- TSC10 (3-dehydrosphinganine reductase)
- VMA2 (H(+)-transporting V1 sector ATPase subunit B)
- VMA21 (Vma21p)
- VPS70 (putative zinc metalloprotease)
- YJR096W (aldo-keto reductase superfamily protein)
- YKU80 (ATP-dependent DNA helicase YKU80)
- YPR1 (trifunctional aldehyde reductase/carbonyl reductase (NADPH)/glucose 1-dehydrogenase (NADP(+)) YPR1)

Identifier: DOID:0060060
Synonyms: diffuse lymphoma; diffuse lymphomas; diffuse mixed cell lymphoma; diffuse mixed-cell lymphomas; diffuse mixed small and large cell lymphoma; Diffuse Small Cleaved Cell Lymphoma
Parent terms: is a lymphoma
Child terms with annotated genes: T-cell non-Hodgkin lymphoma (17); B-cell lymphoma (40)
